# GO0006865 amino acid transport

Organism: Mus musculus
Source: miEAA, miRWalk GO mature

microRNAs (19):
mmu-miR-297a-5p, mmu-miR-7b-5p, mmu-miR-34b-5p, mmu-miR-30e-5p, mmu-miR-17-5p, mmu-miR-122-5p, mmu-miR-149-5p, mmu-miR-425-5p, mmu-miR-19b-3p, mmu-miR-340-5p, mmu-miR-9-5p, mmu-miR-15a-5p, mmu-miR-181a-5p, mmu-miR-24-3p, mmu-miR-26a-5p, mmu-miR-706, mmu-miR-124-3p, mmu-miR-301b-3p, mmu-miR-136-5p
